Organism: Homo sapiens
Source: Alliance of Genome Resources disease annotations
Evidence codes: IAGP association of genotype and phenotype; IEA electronic annotation; IEP expression pattern

Associated genes (28):
- ADCYAP1 (adenylate cyclase activating polypeptide 1): marker via orthology, IEA based on Adcyap1 (Rno)
- ADCYAP1R1 (ADCYAP receptor type I): marker via orthology, IEA based on Adcyap1r1 (Rno)
- BDNF (brain derived neurotrophic factor): implicated via orthology, IEA based on Bdnf (Rno)
- CAT (catalase): marker via orthology, IEA based on Cat (Rno)
- CSF3 (colony stimulating factor 3): marker via orthology, IEA based on Csf3 (Rno)
- CX3CL1 (C-X3-C motif chemokine ligand 1): marker via orthology, IEA based on Cx3cl1 (Rno)
- CX3CR1 (C-X3-C motif chemokine receptor 1): marker via orthology, IEA based on Cx3cr1 (Rno)
- ESR2 (estrogen receptor 2): marker via orthology, IEA based on Esr2 (Rno)
- IL18 (interleukin 18): marker via orthology, IEA based on Il18 (Rno)
- IL1B (interleukin 1 beta): marker via orthology, IEA based on Il1b (Rno)
- IL2 (interleukin 2): implicated via orthology, IEA based on Il2 (Rno)
- IL4 (interleukin 4): marker via orthology, IEA based on Il4 (Rno)
- KDR (kinase insert domain receptor): implicated via orthology, IEA based on Kdr (Rno)
- LTA (lymphotoxin alpha): marker via orthology, IEA based on Lta (Rno)
- MIF (macrophage migration inhibitory factor): marker via orthology, IEA based on Mif (Rno)
- MPO (myeloperoxidase): marker via orthology, IEA based on Mpo (Rno)
- MUC2 (mucin 2, oligomeric mucus/gel-forming): marker, IEP PMID:17659847
- MUC5AC (mucin 5AC, oligomeric mucus/gel-forming): marker, IEP PMID:17659847
- NGF (nerve growth factor): implicated via orthology, IEA based on Ngf (Rno)
- NGFR (nerve growth factor receptor): marker via orthology, IEA based on Ngfr (Rno)
- PTGER4 (prostaglandin E receptor 4): implicated via orthology, IEA based on Ptger4 (Rno)
- PTGS2 (prostaglandin-endoperoxide synthase 2): implicated via orthology, IEA based on Ptgs2 (Rno)
- SOD1 (superoxide dismutase 1): marker via orthology, IEA based on Sod1 (Rno)
- SOD2 (superoxide dismutase 2): marker via orthology, IEA based on Sod2 (Rno)
- TACR1 (tachykinin receptor 1): implicated via orthology, IEA based on Tacr1 (Rno)
- TLR5 (toll like receptor 5): implicated, IAGP PMID:19543401
- TNF (tumor necrosis factor): marker via orthology, IEA based on Tnf (Rno)
- TPH2 (tryptophan hydroxylase 2): marker via orthology, IEA based on Tph2 (Rno)

Further genes annotated to more specific terms (25):
- CSF1 (colony stimulating factor 1)
- GSR (glutathione-disulfide reductase)
- CXCL3 (C-X-C motif chemokine ligand 3)
- CXCL10 (C-X-C motif chemokine ligand 10)
- MTOR (mechanistic target of rapamycin kinase)
- MKI67 (marker of proliferation Ki-67)
- ERBB4 (erb-b2 receptor tyrosine kinase 4)
- CXCL11 (C-X-C motif chemokine ligand 11)
- ADRB2 (adrenoceptor beta 2)
- NOS2 (nitric oxide synthase 2)
- CXCL1 (C-X-C motif chemokine ligand 1)
- VEGFA (vascular endothelial growth factor A)
- LCN2 (lipocalin 2)
- NRG1 (neuregulin 1)
- VCAM1 (vascular cell adhesion molecule 1)
- HIF1A (hypoxia inducible factor 1 subunit alpha)
- CDK2 (cyclin dependent kinase 2)
- CCND1 (cyclin D1)
- CDK6 (cyclin dependent kinase 6)
- CXCL2 (C-X-C motif chemokine ligand 2)
- CSF2 (colony stimulating factor 2)
- CRP (C-reactive protein)
- MAPK14 (mitogen-activated protein kinase 14)
- AIF1 (allograft inflammatory factor 1)
- ERBB2 (erb-b2 receptor tyrosine kinase 2)

Disease: cystitis
A bladder disease that is characterized by inflammation of the bladder.
Identifier: DOID:1679
Synonyms: Cystitides
Parent terms: is a bladder disease
Child terms with annotated genes: hemorrhagic cystitis (1); acute cystitis (1); interstitial cystitis (24)
